regulation of neurogenesis (GO:0050767)
Rattus norvegicus, miEAA, GO Annotations indirect mature

microRNAs (3):
- rno-miR-34a-5p
- rno-miR-34a-3p
- rno-miR-203a-3p
